Gene set: hsa-miR-3666
Species: Homo sapiens
Database: Harmonizome dataset TargetScan Predicted Conserved microRNA Targets
Link: http://www.targetscan.org/cgi-bin/targetscan/vert_70/targetscan.cgi?mirg=hsa-miR-3666
Set type: microRNA
Association: target gene-microRNA associations predicted using conserved miRNA seed sequences
Measurement: association by computational motif search

Genes (892):
DSEL MPHOSPH9 SH3D19 TSC1 SLMAP MBD2 LGALSL RAB5A SEL1L3 MTMR10 ACBD5 ADCY1 SLAIN1 RTCA MET LY75 LCORL PRKAA2 RAI2 PSAP GAREM1 ZIC5 USP13 SERINC3 MDM4
ST18 CBFB SECISBP2L IGSF3 FRZB SYBU PIP4P2 SLC6A6 VPS13D MMGT1 UNC13A NPNT UBXN2B CYP2U1 PPARG PAN3 HPRT1 RPRD1A FOSL1 PTPRG PURG WNK1 OTUD3 CLIP1 SNX2
RBM17 UBE2D2 ULK2 TMEM250 UBE3B ZNF800 ADAM12 TP53INP1 RASA1 KCNA4 TOGARAM1 BTG1 PDIK1L STK33 JARID2 CHST1 TRPC3 SLC2A4RG TSHZ1 LRRK2 FBXO9 TET3 ENPP5 NUP133 SKIDA1
SBF2 SPART EIF5A2 CDV3 ZNF711 TRIM2 FNBP1 PMEPA1 ESCO2 NSD3 SDR42E1 CD69 RUNX3 LCOR EDA ACVR1 MAT2B SPEN ZNF3 THOP1 ARHGEF4 IMPDH1 LONRF1 DYNLL2 GJA1
SMARCD2 NRBF2 DDX6 CLCN5 CHMP3 CALM2 PRUNE2 ATXN1 RNF103-CHMP3 SPHK2 CDK2AP2 FBXO48 RTN1 TARDBP SMCR8 PPP2R1B BPTF DENND1A ADARB2 SNAP25 LCLAT1 USP28 JAKMIP1 SMOC2 FOXF2
RNF216 ACSL1 STIM2 VGLL4 IRF1 NABP1 FSTL5 ZNF609 ABCE1 TRIM37 MID1IP1 HIVEP2 ARHGAP12 ZBTB18 SLC39A10 WNT2B BTBD3 RRAGD TMEM170B FZD6 LRP12 MIGA1 IGF1 NALF2 FAM107B
ZFYVE9 CRACD CCDC126 CCNY MB21D2 ADAMTS18 SOX4 ST8SIA5 ERP44 CAMSAP2 ABRAXAS2 NUDT10 EREG EOGT ATG16L1 MYBL1 PLEKHF2 SPOPL HBS1L EPHA10 DOCK3 CHRM2 KMT2C NPAT NCKAP5
HS3ST5 CSMD1 EBF3 MDFIC TRERF1 ZBTB40 BMPR2 TFCP2L1 CHD5 DNAJC16 RAPGEF4 HSPA8 TGFBR2 ABCA1 FIBIN PHF14 ZNF275 STIMATE PEX5L ANKIB1 ABHD3 TMEM63B CAPRIN2 B4GALT5 BTBD7
MIER1 PXDN KLHL20 CEP170 BAG5 MSMO1 FYCO1 ACSL4 TOM1L1 LDLRAD4 ARHGAP1 AKAP1 TBC1D8 LRP8 FAM43A CRISPLD1 CCT6A EPC2 MBD4 WDR20 DENND4C FRMD6 HOXC8 MED12L PGM2L1
SAR1B NAP1L3 DYNC1LI2 UBAP2L HOXA3 LRP2 KIF13A FXR1 SOS2 ZCCHC14 CHMP4B ELK3 PHAF1 NCOA1 NME7 E2F7 NRP2 CIT THSD7A AGO4 KLHDC8A HECA CAMTA1 SNX5 PIKFYVE
INSIG1 NR3C2 DPYSL2 ADGRB3 PTPN14 UBFD1 NRSN1 PPP1R15B ARFIP1 ITPRIPL2 CDADC1 TENT5B MAP3K20 RBM25 RELCH NIPA1 TOM1L2 ZNF217 RACGAP1 PHAX JADE1 ARAP2 SASH1 ST8SIA3 NPEPL1
CLCN6 KLHL3 CYLD PHF3 HOXD1 PCYOX1 SLC25A32 WDFY3 BRWD1 ZPLD1 PRKD3 LYSMD3 RFX7 PIGA ZEB2 SLC44A1 PCDH15 RNF145 AAK1 CASD1 SESTD1 ASXL2 NPTN SGTB POU6F1
APPL1 SMAD5 CCDC6 PAK6 SMOC1 CPEB3 PLCL2 SRSF7 LRRTM2 NHLH2 WNT10A GRB10 CNOT7 EGR3 TNF MTMR9 CEP55 SLC35D1 BCL2L11 ARID4B TAFA1 ARL6IP1 ROBO2 PTPN4 LDLR
RPA2 DLL1 MTMR6 IER3IP1 UCP3 BMP3 CENPO QKI ZFPM2 ZDHHC23 CHIC1 PLAA BTF3L4 SYT6 LDAF1 MACIR SPOCK1 PSD TSPAN18 TSC22D1 SNAPIN TGFA PRICKLE2 SULF1 HABP4
ENPP6 SPATA2 SLC24A3 ZFYVE26 DCP2 PDGFRA APCDD1 TNFRSF1B ERBB3 MIGA2 FAM234A RNF38 ATP6V1B2 NBEA GDA STXBP5L TFDP2 ITPR1 GMFB MFSD6 CCDC71L ARHGEF26 CD2AP ACVR1C IL6ST
SOCS6 FBXW11 TES SHC3 WDR47 NRP1 RBM20 LRP4 DIP2A POU4F1 POU3F2 SKP1 FBXO28 CCDC88A TP63 FASTK WNT1 RAP2C FAXC AKAP7 CLTC SAMTOR PHACTR2 RASD1 LRIG1
ESR1 NEDD4L CDS1 CALB1 MTCL1 VPS37A PIK3C2A CYB5R4 FAM78A MAPK10 MEX3D RAB34 PPP6R2 SIK1 USP48 KIAA0319L GMNC SLC13A2 CHST11 NOL4 SLC25A44 PHF12 NAA50 LMTK2 PRKAA1
BIRC6 PRKACB PI4KA TENT2 TAF4B NAA30 HBP1 TBXAS1 NDEL1 MECP2 ACBD3 CXCL12 PTGES3 INHBB NPTX1 BLCAP CPEB1 MAP3K9 ERBIN TANC1 UXS1 FAM222A CEBPE VGLL3 ZNF148
FERMT2 SNIP1 SFMBT1 COX7A2L GPATCH8 AGFG1 PLPBP CEP120 NEUROG1 LNPEP FZD3 NEXMIF ADAMTS19 STC1 USP47 EGLN3 MLLT6 KLF13 BAHD1 PHF20 ARX TMOD1 ZBTB7B YTHDF2 CCSER2
HEG1 TMEM9B MAST2 MAP3K12 MLLT10 MAFB S1PR1 ATG14 ATP1A2 NCKIPSD EFNB2 ALG13 DLC1 MAP4 DEDD DCAF8 PPFIA2 KIAA1210 PELI1 NHS EFR3A NEUROD1 FBXO10 TMEM50B RALGAPA2
RASGEF1A MPPED2 IKZF4 PCGF5 RMND5A SLC12A5 ING1 VCPIP1 TMEM167B LRP1B PCNX1 RNF180 HES1 HOMER1 SETD7 EIF4E3 EDN1 WASL MEOX2 TTYH3 INO80 NOCT MBNL1 GPCPD1 BHLHE41
KLF11 TESK2 STAT3 PDK1 MYT1 PRNP PXYLP1 MARK3 RPS6KA2 NCOA3 OSBPL6 PITPNM2 HOXB3 RBM33 CSNK1G1 ZFP91 PRR15 USP33 ZFC3H1 MAPRE3 MAPK1 DLG5 LDLRAD3 BAZ1A QSER1
DCUN1D4 KATNBL1 GAP43 CHRNB2 USP6 RAB1A COL6A3 GPT2 RNF2 KIAA1191 PDE5A REEP1 SYT10 RALGPS1 WDR1 CUL3 ATG2B MED15 EPS15 NEK9 ATP13A3 CNIH1 STX12 SUV39H1 TAF4
UBE2D1 TACC1 SPIRE1 IGFBP5 MAML3 SLC10A3 DCBLD2 KDM2A CMPK1 ITPKB E2F2 G3BP2 USP8 CDKN1A KLF3 AKIRIN2 TNRC6A PIP4P1 BMPR1B VCF1 NHSL1 TIMP2 ENPP4 KIAA1217 DEPDC1
NIPA2 AR GCC2 GOLT1B CAV2 CNOT6 RXFP2 TOB2 TNRC6B MYB LYSMD2 JCAD VAV2 RALBP1 PTEN PDE7B HECTD1 GGA1 TBPL1 BBX TGFBR1 RO60 N4BP1 PPP6R1 GPR158
PTPRD PNRC1 KBTBD8 SPRED1 ZEB1 CSF1 TMCC1 SMIM13 RASSF3 STARD13 ARFGEF1 ADGRF5 SLC25A12 ARHGAP24 HOXA5 AFF3 FNDC4 ITGA11 RBSN BHLHE40 EPHB4 AGO1 MTMR12 ATP11A ZDHHC7
GPBP1 NAV2 GRIK2 KMT5B RND2 NEURL1B RTKN HECW2 OTX2 DENND10 SCARA3 CNOT2 TRIM3 SZRD1 PRR14L ADCY2 CDK19 PTPRM HLF PPP1R9A WDR7 PTP4A1 ANKRD12 PCYT1B PFKFB3
PLLP MAP7 EMX2 SOX5 SLC9A2 MAPRE1 TXNIP SRSF2 CLOCK MYO1D ARL4A TSPYL2 ZCCHC24 TSPAN3 EXOC5 PAX6 PRKAB1 ZNF282 ATG4D MIB1 SOCS5 DGKE SNX27 KIT SOX21
JMY ZBTB4 ENDOD1 ERC1 NDRG2 ROCK2 ANKRD52 RAB14 TGOLN2 PTGFRN DNAJC3 ZNF652 RAB9B PIK3IP1 CREB5 UBN2 SNPH CCND3 ERBB4 MAGI1 SIPA1L2 LRCH1 SMAD4 SLC24A2 KCNH8
ITPK1 PANK3 TBL1XR1 FUT9 RLIM ZFAND5 MYO10 LMLN OCRL HOOK3 SYNM TNRC6C TMEM151B FAM13A STX6 SIX4 USP32 MYT1L CTIF ARHGEF12 RAB5B RIMBP2 ZNF704 LIMD2 ENAH
STX7 EPB41L1 NRARP ITGA4 DICER1 ARRDC3 LRCH2 SPTY2D1 STK4 CPEB2 FOXP1 FMR1 ZC3H12C DIP2C SAMD8 ZMAT3 RIMKLA GATAD2B AGPAT3 GABRB2 TBC1D12 SLF2 ZDHHC2 SCML2 MAP3K14
CPEB4 SUB1 SLC2A1 PIANP SP1 RASAL1 TSPOAP1 SYNCRIP COL19A1 DNAL1 SCML4 PRR5L VSIG10 CNR1 SH3PXD2A GGA2 MOB3B TGFB2 DNM2 FAM20B CREB1 PAFAH1B1 COG5 LIN28A LPGAT1
S1PR2 PTPRJ ZNF784 DLG2 MXD1 KCNK10 SHANK2 NFIA ZNRF3 NFIB ANKRD13C FAM53B MAP1B MAF LARP4B MTF1 MBNL3 RNPEPL1 MAP4K4 EPHA7 UHMK1 USP46 MLEC ATP2B2 ATXN7L1
FAT3 SBNO1 HCFC2 ATP2B3 PXMP4 MDGA2 BCAT1 RUNX1T1 VPS37B BACH2 TCF4 MAML1 BRWD3 KMT2A PDE4D RNF41 KDM7A ITGB8 RBFOX2 TPP1 KLHL28 CHST15 RASSF2 DELE1 UBE2W
MAFG GRK3 NUS1 CC2D1B ZNF518A ANKRD28 KCNJ10 CANX CNOT6L TRPS1 VANGL1 PTGR3 XPO4 SCRT1 MIER3 XIAP ETNK1 KLHL15 RFT1 WNK3 TANC2 SYT2 TAOK1 TEX261 VAPA
TNPO1 LRP6 ARID5B ATRN CDC73 ZBTB44 PPARGC1A PPARGC1B ELL KCNN3 FMNL3 TENM1 SERBP1 NACC2 ARK2C ARHGAP35 IGF2BP1
